Organism: Mus musculus
Source: miEAA, GO Annotations indirect mature

microRNAs (11):
- mmu-miR-136-5p
- mmu-miR-15a-5p
- mmu-miR-181a-5p
- mmu-miR-200a-3p
- mmu-miR-200b-3p
- mmu-miR-301b-3p
- mmu-miR-425-5p
- mmu-miR-466a-3p
- mmu-miR-466d-3p
- mmu-miR-541-5p
- mmu-miR-7b-5p

microRNA set: positive regulation of cellular component organization (GO:0051130)
